GO0034098 cdc48p npl4p ufd1p aaa atpase complex
Mus musculus, miEAA, miRWalk GO mature

microRNAs (3):
mmu-miR-124-3p mmu-miR-324-3p mmu-miR-541-5p
